Virus-Host PPI P-HIPSTer 2020
Organism: Homo sapiens
Source: Enrichr
Each entry lists human proteins that interact, or are predicted to interact, with a virus or viral protein.

SRC, STAT1, STAT3, ARHGEF4, BRCA1, TERF1, GRB2, TERF2 (Human rhinovirus A8 2A)
SRC, STAT1, ITGA4, STAT3, EP300, GRB2 (Human rhinovirus A8 3C)
SRC, STAT1, STAT3, ARHGEF4, GRB2 (Human rhinovirus A80 2A)
SRC, STAT1, STAT3, EP300, GRB2 (Human rhinovirus A80 3C)
YWHAG, YWHAE, YWHAB, YWHAQ, SFN, YWHAZ, YWHAH (Human rhinovirus A82 2B)
SRC, STAT1, STAT3, EP300, GRB2 (Human rhinovirus A82 3C)
SRC, STAT1, ITGA4, STAT3, EP300, ATM, GRB2 (Human rhinovirus A85 3C)
YWHAG, YWHAE, YWHAB, YWHAQ, SFN, YWHAZ, YWHAH (Human rhinovirus A85 2B)
YWHAG, YWHAE, YWHAB, YWHAQ, SFN, YWHAZ, YWHAH (Human rhinovirus A88 2B (P2-B))
SRC, STAT1, ITGA4, STAT3, EP300, GRB2 (Human rhinovirus A88 3C (P3-C))
SRC, STAT1, ITGA4, STAT3, EP300, GRB2 (Human rhinovirus A89 3C)
YWHAG, YWHAE, YWHAB, YWHAQ, SFN, YWHAZ, YWHAH (Human rhinovirus A89 2B)
SRC, STAT1, STAT3, ARHGEF4, BRCA1, GRB2 (Human rhinovirus A89 2A)
SRC, STAT1, ITGA4, STAT3, EP300, GRB2 (Human rhinovirus A9 3C)
YWHAG, YWHAE, YWHAB, YWHAQ, SFN, YWHAZ, YWHAH (Human rhinovirus A9 2B)
YWHAG, YWHAE, YWHAB, YWHAQ, SFN, YWHAZ, YWHAH (Human rhinovirus A90 2B)
SRC, STAT1, ITGA4, STAT3, EP300, ATM, GRB2 (Human rhinovirus A90 3C)
YWHAG, YWHAE, YWHAB, YWHAQ, SFN, YWHAZ, YWHAH (Human rhinovirus A94 2B)
SRC, STAT1, STAT3, EP300, GRB2 (Human rhinovirus A94 3C)
SRC, STAT1, STAT3, ARHGEF4, BRCA1, TERF1, GRB2, TERF2 (Human rhinovirus A95 2A)
SRC, STAT1, ITGA4, STAT3, EP300, GRB2 (Human rhinovirus A95 3C)
YWHAG, YWHAE, YWHAB, YWHAQ, SFN, YWHAZ, YWHAH (Human rhinovirus A96 2B)
SRC, STAT1, STAT3, ARHGEF4, ATM, GRB2 (Human rhinovirus A96 2A)
SRC, STAT1, ITGA4, STAT3, EP300, ATM, GRB2 (Human rhinovirus A96 3C)
SRC, STAT1, ITGA4, STAT3, BRCA1, GRB2 (Human rhinovirus B26 3C)
SRC, STAT1, ITGA4, STAT3, ATM, GRB2 (Human rhinovirus B27 3C)
SRC, STAT1, ITGA4, STAT3, BRCA1, GRB2 (Human rhinovirus B3 3C (P3-C))
SRC, STAT1, ITGA4, STAT3, BRCA1, GRB2 (Human rhinovirus B35 3C)
SRC, STAT1, ITGA4, STAT3, BRCA1, GRB2 (Human rhinovirus B4 3C (P3-C))
NPM1, KDM1A, HBM, CUL3, ELAVL1, TERF2 (Human rhinovirus B42 3D)
SRC, STAT1, STAT3, BRCA1, GRB2 (Human rhinovirus B42 3C)
NPM1, KDM1A, HBM, CUL3, ELAVL1, TERF2, SKP1 (Human rhinovirus B5 3D)
SRC, STAT1, STAT3, BRCA1, GRB2 (Human rhinovirus B5 3C)
SRC, STAT1, ITGA4, STAT3, ATM, BRCA1, GRB2 (Human rhinovirus B52 3C)
SRC, STAT1, ITGA4, STAT3, BRCA1, GRB2 (Human rhinovirus B6 3C (P3-C))
SRC, STAT1, ITGA4, STAT3, ATM, BRCA1, GRB2 (Human rhinovirus B70 3C (P3-C))
SRC, STAT1, ITGA4, STAT3, BRCA1, GRB2 (Human rhinovirus B72 3C)
SRC, STAT1, ITGA4, STAT3, BRCA1, GRB2 (Human rhinovirus B83 3C)
SRC, STAT1, ITGA4, STAT3, ATM, BRCA1, GRB2 (Human rhinovirus B84 3C)
NPM1, KDM1A, HBM, CUL3, ELAVL1, TERF2 (Human rhinovirus B84 3D)
